Organism: Rattus norvegicus
Source: Gene Ontology annotations
Aspect: molecular function
Evidence codes: IEA electronic annotation; ISO sequence orthology

Genes annotated directly (2):
- Il22ra1: enables, IEA; ISO
- Il22ra2: enables, ISO

GO term: interleukin-22 receptor activity
Combining with interleukin-22 and transmitting the signal from one side of the membrane to the other to initiate a change in cell activity.
Identifier: GO:0042018
Synonyms: IL-22 receptor activity; IL-22R
Parent terms: is a cytokine receptor activity
